Set: Highly sodium permeable acetylcholine nicotinic receptors
Species: Homo sapiens
Database: Harmonizome dataset Reactome Pathways
Link: http://www.reactome.org/PathwayBrowser/#/R-HSA-629587
Set type: pathway
Association: protein-pathway associations from curated pathways
Measurement: association by literature curation

Genes (7):
- CHRNA3 (cholinergic receptor nicotinic alpha 3 subunit)
- CHRNA4 (cholinergic receptor nicotinic alpha 4 subunit)
- CHRNB2 (cholinergic receptor nicotinic beta 2 subunit)
- CHRNB4 (cholinergic receptor nicotinic beta 4 subunit)
- CHRND (cholinergic receptor nicotinic delta subunit)
- CHRNE (cholinergic receptor nicotinic epsilon subunit)
- CHRNG (cholinergic receptor nicotinic gamma subunit)
